Organism: Rattus norvegicus
Source: Rat Genome Database disease ontology annotations
Evidence codes: ISO sequence orthology

Genes annotated directly (1):
- Igfals (insulin-like growth factor binding protein, acid labile subunit): ISO from OMIM; ISO from ClinVar PMID:17726072

Disease: Acid-Labile Subunit Deficiency
Associated with severely reduced IGF1 and IGFBP3 concentrations and mild growth retardation. (OMIM)
Identifier: DOID:9008272
Synonyms: ACLSD; IGFALS-RELATED CONDITION; IGFALS-RELATED DISORDERS; SHORT STATURE DUE TO PRIMARY ACID-LABILE SUBUNIT DEFICIENCY
Parent terms: is a Growth Disorders
